Organism: Homo sapiens
Source: Harmonizome dataset GAD Gene-Disease Associations
Set type: disease
Association: gene-disease associations curated from genetic association studies
Measurement: genetic association by data aggregation from genome-wide association and other genetic association studies

Genes (9):
- H2BC4 (H2B clustered histone 4)
- UGT1A1 (UDP glucuronosyltransferase family 1 member A1)
- SEMA3C (semaphorin 3C)
- KRCC1 (lysine rich coiled-coil 1)
- SLCO1B7 (solute carrier organic anion transporter family member 1B7 (putative))
- SLCO1B1 (solute carrier organic anion transporter family member 1B1)
- SLCO1A2 (solute carrier organic anion transporter family member 1A2)
- SLC67A1 (solute carrier family 67 member 1)
- ARHGEF7 (Rho guanine nucleotide exchange factor 7)

Set: serum bilirubin levels
disease cluster belonging to disease group hematological (Genetic Association Database)
